Organism: Homo sapiens
Source: Harmonizome dataset HMDB Metabolites of Enzymes
Set type: metabolite
Association: protein-metabolite associations by manual literature curation
Measurement: association by literature curation

Genes (34):
- APOA1 (apolipoprotein A1)
- APOA4 (apolipoprotein A4)
- APOA5 (apolipoprotein A5)
- APOB (apolipoprotein B)
- APOC3 (apolipoprotein C3)
- APOE (apolipoprotein E)
- CD36 (CD36 molecule (CD36 blood group))
- CEL (carboxyl ester lipase)
- CES1 (carboxylesterase 1)
- CETP (cholesteryl ester transfer protein)
- CPT1A (carnitine palmitoyltransferase 1A)
- CPT1B (carnitine palmitoyltransferase 1B)
- CPT2 (carnitine palmitoyltransferase 2)
- DGAT1 (diacylglycerol O-acyltransferase 1)
- DGAT2 (diacylglycerol O-acyltransferase 2)
- LIPA (lipase A, lysosomal acid type)
- LIPC (lipase C, hepatic type)
- LIPE (lipase E, hormone sensitive type)
- LIPF (lipase F, gastric type)
- LIPG (lipase G, endothelial type)
- LPL (lipoprotein lipase)
- MGLL (monoglyceride lipase)
- MOGAT1 (monoacylglycerol O-acyltransferase 1)
- MOGAT2 (monoacylglycerol O-acyltransferase 2)
- MOGAT3 (monoacylglycerol O-acyltransferase 3)
- MTTP (microsomal triglyceride transfer protein)
- P4HB (prolyl 4-hydroxylase subunit beta)
- PLB1 (phospholipase B1)
- PNLIP (pancreatic lipase)
- PNLIPRP1 (pancreatic lipase related protein 1)
- PNLIPRP2 (pancreatic lipase related protein 2 (gene/pseudogene))
- PNPLA3 (patatin like domain 3, 1-acylglycerol-3-phosphate O-acyltransferase)
- PNPLA4 (patatin like domain 4, phospholipase and triacylglycerol lipase)
- SLC27A1 (solute carrier family 27 member 1)

Set: TG(18:1(11Z)/22:5(7Z,10Z,13Z,16Z,19Z)/20:2n6)
Link: http://www.hmdb.ca/metabolites/HMDB49647
